Organism: Macaca mulatta
Source: Gene Ontology annotations
Aspect: biological process
Evidence codes: IEA electronic annotation; ISS sequence or structural similarity

Genes annotated directly (1):
- CTSH (cathepsin H): involved in, IEA; ISS

Genes annotated directly: involved in, IEA (16):
- ASCL1 (achaete-scute family bHLH transcription factor 1)
- CDKN2D (cyclin dependent kinase inhibitor 2D)
- TIE1 (tyrosine kinase with immunoglobulin like and EGF like domains 1)
- HSD17B2 (hydroxysteroid 17-beta dehydrogenase 2)
- RBP4 (retinol binding protein 4)
- AQP3 (aquaporin 3)
- TRIM16 (tripartite motif containing 16)
- RXRA (retinoid X receptor alpha)
- TMEM161A (transmembrane protein 161A)
- GATA4 (GATA binding protein 4)
- GATA6 (GATA binding protein 6)
- RARG
- ACER2 (alkaline ceramidase 2)
- TBX2 (T-box transcription factor 2)
- RARA
- ALDH1A2 (aldehyde dehydrogenase 1 family member A2)

Further genes annotated to more specific terms (25):
BRINP3, CREB1, STRA8, TESC, GSK3B, EPHA3, RET, OSR1, CYP26B1, BRINP2, BRINP1, PTK2B, LTK, WNT7B, ATM, TLR9, SOX9, ABCA1, RXRB, SNW1, PTK7, PTK6, LYN, HTRA2, ABL2

GO term: response to retinoic acid
Any process that results in a change in state or activity of a cell or an organism (in terms of movement, secretion, enzyme production, gene expression, etc.) as a result of a retinoic acid stimulus.
Identifier: GO:0032526
Synonyms: response to vitamin A acid
Parent terms: is a response to lipid; is a response to oxygen-containing compound
Child terms with annotated genes: cellular response to retinoic acid (27)
